Endocrine Lineage cell - Small Intestine
Homo sapiens, Enrichr library HuBMAP ASCTplusB augmented 2022

Set type: marker genes of a cell type
Resource: https://hubmapconsortium.github.io/ccf-asct-reporter/

Genes (101):
- ABCC8 (ATP binding cassette subfamily C member 8)
- AC006116.27
- AC007325.2
- ADGRB2 (adhesion G protein-coupled receptor B2)
- AQP8 (aquaporin 8)
- ATP6V1B1 (ATPase H+ transporting V1 subunit B1)
- BGN (biglycan)
- C1QL1 (complement C1q like 1)
- C1QTNF4 (C1q and TNF related 4)
- CA7 (carbonic anhydrase 7)
- CAMSAP3 (calmodulin regulated spectrin associated protein family member 3)
- CD248 (CD248 molecule)
- CDH16 (cadherin 16)
- CDK18 (cyclin dependent kinase 18)
- CEACAM18 (CEA cell adhesion molecule 18)
- CEL (carboxyl ester lipase)
- CELF3 (CUGBP Elav-like family member 3)
- CHST13 (carbohydrate sulfotransferase 13)
- CNFN (cornifelin)
- CNTFR (ciliary neurotrophic factor receptor)
- CORO2B (coronin 2B)
- CPA2 (carboxypeptidase A2)
- CRB3 (crumbs cell polarity complex component 3)
- CRYBA2 (crystallin beta A2)
- CYP2W1 (cytochrome P450 family 2 subfamily W member 1)
- DAGLA (diacylglycerol lipase alpha)
- DEFB1 (defensin beta 1)
- EDN2 (endothelin 2)
- EFNA2 (ephrin A2)
- ENHO (energy homeostasis associated)
- ERBB2 (erb-b2 receptor tyrosine kinase 2)
- ESPNP (espin pseudogene)
- EVPL (envoplakin)
- F10 (coagulation factor X)
- FEV (FEV transcription factor, ETS family member)
- FGFR3 (fibroblast growth factor receptor 3)
- FTCD (formimidoyltransferase cyclodeaminase)
- FTLP14 (ferritin light chain pseudogene 14)
- GCG (glucagon)
- GDF10 (growth differentiation factor 10)
- GPR142 (G protein-coupled receptor 142)
- GPRIN2 (G protein regulated inducer of neurite outgrowth 2)
- HES4 (hes family bHLH transcription factor 4)
- HID1 (HID1 domain containing)
- HNF1A (HNF1 homeobox A)
- IGSF9 (immunoglobulin superfamily member 9)
- IHH (Indian hedgehog signaling molecule)
- IL22RA1 (interleukin 22 receptor subunit alpha 1)
- INHA (inhibin subunit alpha)
- KIF12 (kinesin family member 12)
- KLHL13 (kelch like family member 13)
- MDFI (MyoD family inhibitor)
- MEIS3P1 (Meis homeobox 3 pseudogene 1)
- MEIS3P2 (Meis homeobox 3 pseudogene 2)
- MMEL1 (membrane metalloendopeptidase like 1)
- MST1R (macrophage stimulating 1 receptor)
- MYL3 (myosin light chain 3)
- NECTIN2 (nectin cell adhesion molecule 2)
- NEURL2 (neuralized E3 ubiquitin protein ligase 2)
- NEUROG3 (neurogenin 3)
- NHERF4 (NHERF family PDZ scaffold protein 4)
- NRTN (neurturin)
- NRXN2 (neurexin 2)
- NTF3 (neurotrophin 3)
- OGDHL (oxoglutarate dehydrogenase L)
- OTOP2 (otopetrin 2)
- PKLR (pyruvate kinase L/R)
- PRSS8 (serine protease 8)
- PSCA (prostate stem cell antigen)
- PTH1R (parathyroid hormone 1 receptor)
- PYY (peptide YY)
- RAP1GAP (RAP1 GTPase activating protein)
- RASD2 (RASD family member 2)
- RASL12 (RAS like family 12)
- RFLNA (refilin A)
- RHBDF1 (rhomboid 5 homolog 1)
- RHOD (ras homolog family member D)
- RP1-4G17.5
- RP11-1223D19.5
- RP11-43P8.2
- SACK1E (scaffolding CK1 anchoring protein E)
- SCARF2 (scavenger receptor class F member 2)
- SCT (secretin)
- SEMA3F (semaphorin 3F)
- SEMA5B (semaphorin 5B)
- SHBG (sex hormone binding globulin)
- SHD (Src homology 2 domain containing transforming protein D)
- SLC6A7 (solute carrier family 6 member 7)
- SLC7A4 (solute carrier family 7 member 4)
- SMIM1 (small integral membrane protein 1 (Vel blood group))
- SYNDIG1 (synapse differentiation inducing 1)
- TBX10 (T-box transcription factor 10)
- TERT (telomerase reverse transcriptase)
- TMEM132E (transmembrane protein 132E)
- TMEM176A (transmembrane protein 176A)
- TMEM52 (transmembrane protein 52)
- UCN3 (urocortin 3)
- URAD (ureidoimidazoline (2-oxo-4-hydroxy-4-carboxy-5-) decarboxylase)
- WIF1 (Wnt inhibitory factor 1)
- ZBTB45P1 (zinc finger and BTB domain containing 45 pseudogene 1)
- ZBTB45P2 (zinc finger and BTB domain containing 45 pseudogene 2)
